GO term: mitochondrial ncRNA surveillance
Species: Gallus gallus
Database: Gene Ontology annotations
Description: The set of processes involved in identifying and degrading defective or aberrant non-coding RNA transcripts (ncRNAs) within the mitochondrion.
Identifier: GO:0035945
Synonyms: mitochondrial aberrant ncRNA catabolic process; mitochondrial ncRNA quality control; mitochondrial non-coding RNA surveillance
Parent terms: is a mitochondrial RNA surveillance
Aspect: biological process
Evidence codes: IEA electronic annotation; ISS sequence or structural similarity

Genes annotated directly (1):
- SUPV3L1 (Suv3 like RNA helicase): involved in, IEA; ISS
